AKR (endogenous) murine leukemia virus: curated Gene Ontology annotations
Source: UniProt-GOA
Evidence codes: EXP inferred from experiment; ISS sequence or structural similarity

host cell cytoplasm (cellular component, GO:0030430)
- gag (Gag polyprotein): located in, ISS
- pol (Gag-Pol polyprotein): located in, ISS

host cell late endosome membrane (cellular component, GO:0044185)
- pol: located in, ISS

host cell plasma membrane (cellular component, GO:0020002)
- P0DOG8 (Glyco-Gag protein): located in, EXP PMID:9188605; located in, EXP PMID:17267509
- gag: located in, ISS
- pol: located in, ISS
